# GLA

Organism: Homo sapiens
Source: miEAA, NPInter mature

microRNAs (2):
hsa-miR-615-3p, hsa-miR-769-3p
